Gene set: PMC6210393 F7
Species: Homo sapiens
Database: Enrichr library PFOCR Pathways 2023
Study: PMC6210393
Set type: genes read from a pathway figure of a published paper
Resource: https://pfocr.wikipathways.org/

Genes (18):
- ATF2 (activating transcription factor 2)
- CD14 (CD14 molecule)
- DAXX (death domain associated protein)
- ECSIT (ECSIT signaling integrator)
- EGF (epidermal growth factor)
- ELK1 (ETS transcription factor ELK1)
- FAS (Fas cell surface death receptor)
- FLNA (filamin A)
- GCK (glucokinase)
- GRB2 (growth factor receptor bound protein 2)
- MAFK (MAF bZIP transcription factor K)
- MAX (MYC associated transcriptional regulator X)
- MEF2C (myocyte enhancer factor 2C)
- MPI (mannose phosphate isomerase)
- SRF (serum response factor)
- TAB2 (TGF-beta activated kinase 1 (MAP3K7) binding protein 2)
- TNF (tumor necrosis factor)
- TRADD (TNFRSF1A associated via death domain)
